# uracil catabolic process

Organism: Gallus gallus
Source: Gene Ontology annotations
Aspect: biological process
Evidence codes: IBA biological aspect of ancestor; IEA electronic annotation

The chemical reactions and pathways resulting in the breakdown of uracil, 2,4-dioxopyrimidine, one of the pyrimidine bases occurring in RNA, but not in DNA.

Genes annotated directly (1):
- DPYD (dihydropyrimidine dehydrogenase): involved in, IBA; IEA

Identifier: GO:0006212
Synonyms: uracil breakdown; uracil catabolism; uracil degradation
Parent terms: is a pyrimidine nucleobase catabolic process; is a uracil metabolic process
